# ZNF717 (zinc finger protein 717)

Organism: Homo sapiens
Source: ChEA3 tissue library, liver
Content: genes co-expressed with the factor in samples of this tissue

Co-expressed genes (300):
IFT38 KIAA2012 POLR1HASP INSL6 STX17 TANGO6 ALG10 GTF2IP7 SCG3 C3orf85 SETMAR SMAD1 ZNF19 EFCAB3 MRPL46 CFAP20DC RP11-551L14.4 SUGT1 ZNF780A RP11-252A24.2 TAC4 HLA-DPB2 ARMH4 DNAI4 RP11-641C17.3
RP5-1063M23.3 SMIM26 ZNF569 CASP8AP2 ANG DNM1P51 MNAT1 TPRG1 CCDC196 UHRF2P1 SUGT1P3 CC2D2B CWC15 CTD-3105H18.18 TPTE2P5 ZNF383 CFAP92 NFATC3 FBXO24 CTC-250P20.2 METTL15 NKAPP1 LMLN SMG1P6 KATNAL2
WDR89 ACOT6 BMS1P2 SEC16B LINC00680 C1QTNF9 RP11-33B1.1 AC092835.2 GUSBP1 PARGP1 IQCC RP3-449O17.1 XX-CR54.1 KIF27 BMS1P4 APIP ALG1L2 KRT18P31 C11orf97 SEPTIN7P6 AC007283.4 CEP164P1 SMIM8 SRP54-AS1 EEF1DP3
RP11-458D21.5 PKD1L3 ZNF718 AC093642.5 C12orf60 KCNIP2 LRRC7 CHRNB2 RP11-262H14.11 RP11-146B14.1 NLRP11 ANKRD18DP XXBAC-BPG181B23.6 KRTAP5-11 HCG27 RP11-50E11.2 POLK ANKRD20A3P LINC01347 BMS1P1 CSNK1A1P1 PTEN CD33 HMGN2P35 PRR34
AC004381.8 RP11-553K23.2 SMIM2 RPL13AP6 RP11-231C14.6 UBXN8 RPL23AP34 RP11-274B21.13 ZNF839P1 R3HDM2 ANKRD20A5P RPS4XP16 GPR79P METTL6 OR2A1 PRSS51 AC009120.3 RP11-204M4.2 CREB1 SIGLEC22P HERC2P4 ANKRD20A17P RRN3P2 HLA-L GLUD1P3
ULK4P2 RP11-849H4.2 LRTM3 RP5-1021I20.4 TIRAP DPY19L4 MRPL35P3 IQCH SIGLEC14 AP002884.2 LGALS17A RBBP4P2 AKR1C8 AP000925.2 ZNF512 RP11-206L10.8 LMAN1L MTERF1 FTCDNL1 RP11-119J18.1 SPTLC1P1 HNRNPA1P62 ANKRD7 ERICH6 SHQ1
PPP1R2P1 HMGN2P28 RP11-167N24.3 PRIM2 API5P2 CLDN34 MRPS6P2 RP11-576N17.3 MRPS31P5 RP3-454G6.2 RP11-475I24.9 RP11-100G15.12 BP-2171C21.2 LINC00674 RP13-228J13.10 RP11-128B16.5 RP11-111F5.5 AC092798.2 SUGT1P1 OR2C3 CLCP1 GANC RP11-403P17.5 OAZ3 RP11-23J9.7
ADIPOQ FAM91A1 ZNF518A HAPSTR1 GNRHR RP3-465N24.5 TSTD3P AC006116.20 TMEM258 RPL23AP53 SLC71A3P RP11-303G3.6 RP5-1173I20.1 RP11-73B2.6 RGS9 SEPTIN14P19 ZC3H6 CTB-20D2.1 RP11-15H20.8 ABCB1 RP11-1023L17.1 RP11-763B22.3 ACYP2 PEX1 RP11-403I13.4
RP11-508N22.9 GOLGA8M PDXDC2P SLC30A5 RP11-123K3.4 PZP2P PCBP2P1 ADAT1 RPL13P6 HYCC2 RP11-369J21.13 RP11-572F4.1 CCPG1 RAD9B RP11-495P10.10 DYNAP PPP2R2B CCDC179 GCSHP3 RP11-353N4.5 RPL23AP11 FKBP4P1 RP11-478C6.2 CA5B C10orf143
ZNF345 VSTM2A RP11-727A23.1 MIPEPP3 AC010091.1 NT5C1B SCIMP ADAM20P1 CFAP99 AC018735.1 RP11-381O7.3 PFN1P4 PRPF18 FAM91A3P TRIM26BP THTPA SPDYE18 RP11-454P7.3 C3orf38 ST3GAL1P1 C3orf86P TMC3 ACSM5P1 IMPA1P1 LIMD1
WDR70 TYW3 AC130709.1 AC000095.12 ADAD2 CALML3 RP11-145E5.5 RP11-407P15.1 RP11-505K9.4 RPL13AP7 LILRA3 TEX12 ZFP90 RPL23AP52 HNRNPCP2 FXYD6-FXYD2 KIAA0040 OR10J7P NBPF5P RSU1P3 RP5-1099D15.1 HMGN2P27 EEF1DP2 RP11-15B24.3 OR5BK1P
CCDC180 MYLK4 RP11-382B18.5 RP11-25H11.1 AC018804.6 UBE2L2 SPINK7 PGBD4P3 BMS1P21 OR6M3P RP11-157L3.6 RP5-937E21.8 YTHDF3 RP11-697N18.3 GLUD1P6 RP11-497H16.7 CTD-2313N18.7 RPL23AP17 LDHAL6B SCAMP1 RP11-69H7.2 RP11-330M2.4 XX-FW81066F1.2 ST13P5 MT1CP
